# TG(18:1(9Z)/22:2(13Z,16Z)/18:3(9Z,12Z,15Z))

Organism: Homo sapiens
Source: Harmonizome dataset HMDB Metabolites of Enzymes
Set type: metabolite
Association: protein-metabolite associations by manual literature curation
Measurement: association by literature curation

Genes (34):
LIPE, P4HB, LIPA, APOA4, CPT1B, PNPLA3, MOGAT2, DGAT2, MOGAT1, CES1, LIPC, PLB1, LPL, APOC3, MTTP, CEL, DGAT1, CPT2, LIPG, CD36, CETP, MGLL, CPT1A, APOA1, MOGAT3,
PNLIPRP2, PNLIPRP1, APOE, LIPF, PNPLA4, SLC27A1, APOA5, PNLIP, APOB

Link: http://www.hmdb.ca/metabolites/HMDB50114
